# relaxation of cardiac muscle

Organism: Canis lupus familiaris
Source: Gene Ontology annotations
Aspect: biological process
Evidence codes: IEA electronic annotation

The process in which the extent of cardiac muscle contraction is reduced.

Genes annotated directly (3):
- ATP1B1 (ATPase Na+/K+ transporting subunit beta 1): involved in, IEA
- P2RX4 (purinergic receptor P2X 4): involved in, IEA
- RGS2 (regulator of G protein signaling 2): involved in, IEA

Identifier: GO:0055119
Parent terms: is a relaxation of muscle
